Organism: Mus musculus
Source: miEAA, miRTarBase mature

microRNAs (4):
- mmu-miR-344d-3p
- mmu-miR-344e-3p
- mmu-miR-410-3p
- mmu-miR-466l-3p

microRNA set: Mpped2
